# ING5 (inhibitor of growth family member 5)

Organism: Homo sapiens
Source: TransmiR v3, ChIP-seq

Level 1: binding at a predicted promoter (89):
- hsa-mir-3913-2
- hsa-mir-27b
- hsa-let-7g
- hsa-mir-3605
- hsa-mir-151a
- hsa-mir-4657
- hsa-mir-5690
- hsa-mir-10399
- hsa-mir-3939
- hsa-mir-4499
- hsa-mir-4659a
- hsa-let-7a-1
- hsa-mir-1302-10
- hsa-mir-616
- hsa-mir-576
- hsa-mir-7111
- hsa-mir-624
- hsa-mir-4745
- hsa-mir-7705
- hsa-mir-8055
- hsa-mir-1302-3
- hsa-let-7i
- hsa-mir-24-1
- hsa-mir-6842
- hsa-mir-6090
- hsa-mir-548s
- hsa-mir-3128
- hsa-mir-1289-1
- hsa-mir-3610
- hsa-mir-10397
- hsa-mir-4660
- hsa-mir-16-2
- hsa-mir-6850
- hsa-let-7a-3
- hsa-mir-6835
- hsa-mir-4644
- hsa-mir-1229
- hsa-mir-6742
- hsa-mir-6775
- hsa-mir-3150a
- hsa-mir-3619
- hsa-mir-4797
- hsa-mir-5696
- hsa-mir-4633
- hsa-let-7b
- hsa-mir-2110
- hsa-mir-613
- hsa-mir-4763
- hsa-mir-4676
- hsa-mir-3661
- hsa-mir-10396a
- hsa-mir-1296
- hsa-mir-582
- hsa-mir-3620
- hsa-mir-4444-1
- hsa-mir-6819
- hsa-mir-6764
- hsa-mir-4477a
- hsa-mir-3614
- hsa-mir-4515
- hsa-let-7d
- hsa-mir-3198-2
- hsa-mir-555
- hsa-mir-6505
- hsa-mir-7706
- hsa-mir-3648-2
- hsa-mir-3652
- hsa-mir-4799
- hsa-mir-1248
- hsa-mir-33a
- hsa-mir-6512
- hsa-mir-663a
- hsa-mir-23b
- hsa-mir-3913-1
- hsa-mir-6821
- hsa-mir-8063
- hsa-mir-630
- hsa-mir-548ar
- hsa-mir-10393
- hsa-let-7f-1
- hsa-mir-15b
- hsa-mir-4782
- hsa-mir-3908
- hsa-mir-6859-2
- hsa-mir-6081
- hsa-mir-598
- hsa-mir-583
- hsa-mir-12136
- hsa-mir-32

Level 2: binding at a promoter supported by high-throughput data (31):
- hsa-mir-4804
- hsa-mir-593
- hsa-mir-943
- hsa-mir-6805
- hsa-mir-6514
- hsa-mir-550a-2
- hsa-mir-6859-3
- hsa-mir-4470
- hsa-mir-548d-1
- hsa-mir-3175
- hsa-mir-6515
- hsa-mir-4771-2
- hsa-mir-5706
- hsa-mir-1292
- hsa-mir-6877
- hsa-mir-103a-2
- hsa-mir-4449
- hsa-mir-3153
- hsa-mir-636
- hsa-mir-6895
- hsa-mir-31
- hsa-mir-1291
- hsa-mir-761
- hsa-mir-3651
- hsa-mir-2278
- hsa-mir-4485
- hsa-mir-6894
- hsa-mir-3917
- hsa-mir-6844
- hsa-mir-1304
- hsa-mir-3146
